Organism: Caenorhabditis elegans
Source: WormEnrichr library Anatomy GeneRIF
Set type: genes linked to the term through PubMed papers that mention both

Genes (60):
act-1, bli-1, bli-3, bli-5, cah-4, calu-1, catp-1, cdc-42, cpi-1, cpi-2, cpz-1, cut-1, cut-6, cuti-1, dapk-1, dpy-17, dpy-31, dpy-5, eaf-1, ell-1, erm-1, glf-1, hbl-1, hlh-6, ifb-1,
lec-1, let-653, lin-28, lon-3, lon-8, lpr-1, lpr-3, mab-9, mua-6, myrf-1, nas-36, nas-37, pah-1, pdi-3, peb-1, prdx-2, pst-1, pst-2, pxf-1, qua-1, rap-1, rnf-5, rol-3, sec-23, sid-3,
snf-12, sqt-3, sta-2, suro-1, sym-1, tax-6, tpst-1, trxr-1, tsp-15, vab-10

Gene list: cuticle
